Gene set: fatty acid α-oxidation
Species: Homo sapiens
Database: Harmonizome dataset HumanCyc Pathways
Description: A metabolic pathway by which 3-methyl branched fatty acids are degraded. These compounds are not degraded by the normal peroxisomal beta-oxidation pathway, because the 3-methyl blocks the dehydrogenation of the hydroxyl group by hydroxyacyl-CoA dehydrogenase. The 3-methyl branched fatty acid is converted in several steps to pristenic acid, which can then feed into the beta-oxidative pathway. (Gene Ontology, GO_0001561)
Link: http://humancyc.org/HUMAN/NEW-IMAGE?type=PATHWAY&object=PWY66-387
Set type: pathway
Association: protein-pathway associations from curated pathways
Measurement: association by literature curation

Genes (5):
- ACSL1 (acyl-CoA synthetase long chain family member 1)
- ALDH3A2 (aldehyde dehydrogenase 3 family member A2)
- HACL1 (2-hydroxyacyl-CoA lyase 1)
- PHYH (phytanoyl-CoA 2-hydroxylase)
- SLC27A2 (solute carrier family 27 member 2)
